# TMEM135

Organism: Homo sapiens
Source: miEAA, miRTarBase mature

microRNAs (28):
hsa-miR-4745-5p hsa-miR-190a-3p hsa-miR-548g-3p hsa-miR-1238-5p hsa-miR-376c-5p hsa-miR-548av-3p hsa-miR-3681-5p hsa-miR-186-5p hsa-miR-196a-5p hsa-miR-610 hsa-miR-4481 hsa-miR-16-5p hsa-miR-6502-3p hsa-miR-6849-5p hsa-miR-1261 hsa-miR-1252-5p hsa-miR-376b-5p hsa-miR-15b-5p hsa-miR-195-5p hsa-miR-4758-5p hsa-miR-541-5p hsa-miR-502-3p hsa-miR-3159 hsa-miR-4536-5p hsa-let-7d-5p
hsa-miR-15a-5p hsa-miR-335-5p hsa-miR-501-3p
